Congenital chloride diarrhea
Homo sapiens, Enrichr library Rare Diseases AutoRIF Gene Lists

Set type: genes associated with a disease
Resource: https://amp.pharm.mssm.edu/geneshot/

Genes (28):
ANG, CFTR, DLD, FOS, HLA-B, HLA-DRA, IL10, LAMB1, LPA, MYO5B, PRKAR2B, SLC13A1, SLC26A1, SLC26A11, SLC26A2, SLC26A3, SLC26A4, SLC26A5, SLC26A6, SLC26A7, SLC26A8, SLC26A9, SLC36A1, SLC9A3, TAT,
TLE5, TNF, YY1
